# resistance to heavy water

Organism: Schizosaccharomyces pombe
Source: PomBase single-locus phenotype annotations

An increased chemical resistance phenotype observed in the vegetative growth phase of the life cycle in which cells grow in the presence of a higher concentration of heavy water (D2O) than normal.

Genes whose perturbation gives this phenotype (6):
- ags1 (cell wall alpha-1,3-glucan synthase Ags1): mok1-664 (amino_acid_mutation, Not assayed or wild type, cell growth assay) PMID:32142608
- mkh1 (MEK kinase (MEKK) Mkh1): mkh1delta (deletion, cell growth assay) PMID:32142608
- pck2 (protein kinase C Pck2): pck2-8 (unknown, Not assayed or wild type, cell growth assay) PMID:32142608
- pek1 (MAP kinase kinase Pek1): pek1delta (deletion, cell growth assay) PMID:32142608
- pmk1 (MAP kinase Pmk1): pmk1delta (deletion, cell growth assay) PMID:32142608
- sty1 (mitogen-activated protein kinase Sty1): sty1delta (deletion, cell growth assay) PMID:32142608

Identifier: FYPO:0007359
Synonyms: resistance to D2O; resistance to dideuterium oxide; resistance to heavy water during vegetative growth; resistant to heavy water
Parent terms: is a increased resistance to chemical during vegetative growth
